# positive regulation of neural precursor cell proliferation (GO:2000179)

Organism: Rattus norvegicus
Source: miEAA, GO Annotations indirect mature

microRNAs (2):
- rno-miR-200a-3p
- rno-miR-30e-5p
